Gene set: turning behavior involved in mating (GO:0034607)
Species: Caenorhabditis elegans
Database: WormEnrichr library GO Biological Process AutoRIF Predicted zscore
Set type: genes predicted for the term from their co-expression with genes already linked to it

Genes (200):
gbb-2, nssp-64, gar-2, dmsr-1, unc-25, mpz-1, sbt-1, unc-1, nssp-13, dop-2, gpcp-1, cal-4, nlp-99, sta-1, F21D12.3, ZK721.3, snt-7, VM106R.1, cwp-5, dmsr-5, cho-1, lgc-46, nlp-55, frpr-18, unc-80,
prhg-1, nca-2, tbc-8, C03H5.6, F10E7.9, unc-79, ckr-1, W05H12.1, pde-1, gnrr-4, unc-9, T12A7.2, madd-4, ilcr-1, lgc-56, kvs-3, tbc-16, unc-18, ssr-2, crf-1, gbb-1, F20A1.4, sipa-1, daf-5, rab-3,
lgc-39, nssp-80, egl-36, unc-7, ncx-4, T07F12.4, npr-2, T09B9.3, zig-5, frpr-2, F25E5.16, flp-6, dgk-5, F22F1.3, D1005.6, sue-1, pdf-2, kcnl-1, ZC581.9, F19C6.3, npr-25, nlp-8, srsy-2, gpa-7, npr-3,
nssp-60, ceh-24, dop-5, exp-2, dmsr-8, pdf-1, aexr-3, nep-11, nrsn-1, glr-5, T28D6.5, cpna-4, cpx-2, ptl-1, fbxa-152, DH11.5, flp-14, daf-37, drn-1, unc-2, pdfr-1, nlp-9, frm-8, flp-1, cha-1,
flp-19, K02F2.5, nrx-1, flp-18, flp-15, nlp-47, lgc-57, xbx-5, pll-1, lite-1, flp-13, cdka-1, F54C9.7, npr-10, npr-18, flp-9, F28E10.1, nssp-61, glb-25, jnk-1, F32B5.7, trp-2, egl-21, snt-3, frpr-9,
C26D10.6, lgc-58, aat-5, nssp-70, H10E21.5, ZK265.7, npr-43, abts-3, apt-9, K09E4.4, ubc-21, ckr-2, F46B6.9, acy-2, H01G02.3, F20D6.8, glc-3, nlp-1, nlp-3, snet-1, tom-1, K09E9.4, cpna-5, rimb-1, trk-1,
mgl-3, nep-26, unc-103, dyn-1, qui-1, rbf-1, npr-16, ida-1, pghm-1, sul-2, cah-6, nlp-14, npr-27, dop-1, clh-2, marc-5, pde-4, dmsr-6, cab-1, flp-11, npr-7, gar-1, nlp-13, amt-3, unc-104,
flp-2, eat-4, glb-24, F58H1.7, snt-4, unc-13, tyra-3, flp-12, pde-3, nssp-3, egl-3, flp-7, jip-1, seb-3, kin-1, glb-23, nanp-1, cest-19, unc-10, mfsd-6, F54G2.1, rgs-6, nlp-18, unc-17, ubc-17
